Gene set: Kupffer's vesicle development (GO:0070121)
Species: Danio rerio
Database: FishEnrichr library GO Biological Process GeneRIF
Set type: genes linked to the term through PubMed papers that mention both

Genes (11):
cfap53, cldn5a, efnb2b, enpp2, ephb4b, foxj1a, gdf3, her12, mustn1a, mustn1b, ndr1
